Relations of Homo sapiens DOCK9 in curated interaction databases, through Pathway Commons

DOCK9 interacts with ANXA5 (BioGRID) [PMID 32203420]; APEX1 (BioGRID) [PMID 28986522]; ATG12 (IntAct/BioGRID) [PMID 23414517]; C10orf88 (IntAct/BioGRID) [PMID 28514442, 33961781]; C11orf52 (BioGRID) [PMID 34079125]; CAMSAP3 (BioGRID) [PMID 32203420]; CCNT1 (BioGRID) [PMID 32203420]; CDC42 (BioGRID/HPRD) [PMID 12172552, 31871319]; CDH1 (BioGRID) [PMID 25468996]; CHD1 (IntAct/BioGRID) [PMID 32203420]; CIRBP (BioGRID) [PMID 32203420]; CLK1 (IntAct/BioGRID) [PMID 23414517]; CNBP (IntAct/BioGRID) [PMID 32203420]; CUL4B (IntAct/BioGRID) [PMID 21145461]; DOCK1 (IntAct/BioGRID) [PMID 32203420]; DOCK10 (IntAct/BioGRID) [PMID 28514442, 33961781]; DOCK11 (IntAct/BioGRID) [PMID 32203420, 35271311]; FHL1 (IntAct/BioGRID) [PMID 23414517]; GIPC1 (BioGRID) [PMID 29467281, 33961781]; HEXIM1 (BioGRID) [PMID 29845934]; HRAS (BioGRID) [PMID 30639242]; HSPA5 (IntAct/BioGRID) [PMID 30021884]; HTT (IntAct) [PMID 17500595]; KRAS (BioGRID) [PMID 30639242, 34079125]; LBR (BioGRID) [PMID 32203420].
DOCK9 interacts with LNX1 (BioGRID) [PMID 22889411]; MOB3B (BioGRID) [PMID 37536630]; MYOT (IntAct/BioGRID) [PMID 23414517]; NEB (IntAct/BioGRID) [PMID 23414517]; NEDD9 (IntAct/BioGRID) [PMID 23414517]; NSRP1 (BioGRID) [PMID 32203420]; NUCKS1 (IntAct/BioGRID) [PMID 23414517]; PLEKHA4 (BioGRID) [PMID 31091453]; PPP2R5E (IntAct/BioGRID) [PMID 23414517]; RAB35 (BioGRID) [PMID 34079125]; RAC1 (BioGRID) [PMID 31871319]; RAC2 (BioGRID) [PMID 31871319]; RAC3 (BioGRID) [PMID 31871319]; RHOB (BioGRID) [PMID 31871319, 34079125]; RHOD (BioGRID) [PMID 31871319]; RHOF (BioGRID) [PMID 31871319]; RHOG (BioGRID) [PMID 31871319]; RHOJ (BioGRID) [PMID 31871319]; RHOQ (BioGRID) [PMID 31871319]; RPS27A (BioGRID) [PMID 32203420]; SMAD2 (IntAct/BioGRID) [PMID 18729074]; SMAD3 (IntAct/BioGRID) [PMID 18729074]; SNAPIN (IntAct/BioGRID) [PMID 23414517]; TAF1 (IntAct/BioGRID) [PMID 23414517]; TOP3B (BioGRID) [PMID 35748872].
DOCK9 interacts with TRIM67 (BioGRID) [PMID 36215168]; VIRMA (BioGRID) [PMID 29507755]; YWHAB (IntAct/BioGRID) [PMID 28514442, 33961781]; YWHAE (BioGRID) [PMID 35271311]; YWHAG (IntAct/BioGRID) [PMID 28514442, 33961781]; YWHAH (IntAct/BioGRID) [PMID 28514442, 33961781]; YWHAZ (IntAct/BioGRID) [PMID 28514442, 33961781].